# rhombomere development

Organism: Danio rerio
Source: Gene Ontology annotations
Aspect: biological process
Evidence codes: IMP mutant phenotype

The process whose specific outcome is the progression of the rhombomere over time, from its formation to the mature structure. Rhombomeres are transverse segments of the developing rhombencephalon. Rhombomeres are lineage restricted, express different genes from one another, and adopt different developmental fates.

Genes annotated directly (1):
- mib1 (MIB E3 ubiquitin protein ligase 1): acts upstream of or within, IMP PMID:9007241

Further genes annotated to more specific terms (16):
- cyp26a1 (cytochrome P450 family 26 subfamily A member 1)
- cyp26b1 (cytochrome P450 family 26 subfamily B member 1)
- efnb2a (ephrin B2a)
- egr2b (early growth response 2b)
- epha4a (eph receptor A4a)
- fgf3 (fibroblast growth factor 3)
- fgf8a (fibroblast growth factor 8a)
- hnf1ba (HNF1 homeobox Ba)
- hoxb1a (homeobox B1a)
- hoxb1b (homeobox B1b)
- mafba (MAF bZIP transcription factor Ba)
- med12 (mediator complex subunit 12)
- notch1b (notch receptor 1b)
- rfng (RFNG O-fucosylpeptide 3-beta-N-acetylglucosaminyltransferase)
- sfpq (splicing factor proline/glutamine-rich)
- spry4 (sprouty homolog 4 (Drosophila))

Identifier: GO:0021546
Parent terms: is a animal gross anatomical part developmental process; part of hindbrain development
Child terms with annotated genes: rhombomere 4 development (4); rhombomere 5 development (4); rhombomere 6 development (4); rhombomere morphogenesis (15)
